Organism: Mus musculus
Source: Gene Ontology annotations
Aspect: biological process
Evidence codes: IDA direct assay; IEA electronic annotation

Genes annotated directly (2):
- Cd36 (CD36 molecule): involved in, IDA PMID:18162488
- Hmgcs2 (3-hydroxy-3-methylglutaryl-Coenzyme A synthase 2): involved in, IEA

GO term: response to linoleic acid
Any process that results in a change in state or activity of a cell or an organism (in terms of movement, secretion, enzyme production, gene expression, etc.) as a result of a linoleic acid stimulus.
Identifier: GO:0070543
Synonyms: response to linoleate
Parent terms: is a response to fatty acid
